ARMS-mediated activation
Homo sapiens, miEAA, miRPathDB Reactome mature

microRNAs (3):
hsa-miR-423-3p hsa-miR-143-3p hsa-miR-619-3p
